female pronucleus
Mus musculus, Gene Ontology annotations

The pronucleus originating from the ovum that is being fertilized.

Identifier: GO:0001939
Parent terms: is a pronucleus
Aspect: cellular component
Evidence codes: IBA biological aspect of ancestor; IDA direct assay

Genes annotated directly (10):
- Akap8 (A kinase anchor protein 8): located in, IDA PMID:12082153
- Cbx1 (chromobox 1): located in, IDA (part of animal zygote) PMID:15922569
- Ccna2 (cyclin A2): located in, IDA (part of animal zygote) PMID:16137671
- Dppa3 (developmental pluripotency-associated 3): located in, IDA (part of animal zygote) PMID:11900980; IDA PMID:22722204
- Mettl23 (methyltransferase like 23): located in, IDA PMID:28930672
- Rif1 (replication timing regulatory factor 1): located in, IDA (part of 1-cell stage embryo) PMID:15042697
- Slc2a1 (solute carrier family 2 (facilitated glucose transporter), member 1): located in, IDA (part of oocyte) PMID:11259273
- Stpg4 (sperm tail PG rich repeat containing 4): is active in, IBA | located in, IDA PMID:16571911; IDA PMID:23560077
- Tbp (TATA box binding protein): located in, IDA (part of animal zygote) PMID:17641088
- Tet3 (tet methylcytosine dioxygenase 3): located in, IDA PMID:21321204
